Gene list: Malignant Squamous Cell Neoplasm
Species: Homo sapiens
Database: Harmonizome dataset DisGeNET Gene-Disease Associations
Link: https://www.disgenet.org/browser/0/1/0/C0751688
Set type: disease
Association: gene-disease associations curated from genetic association studies
Measurement: genetic association by data aggregation from genome-wide association and other genetic association studies

Genes (173):
TRIM14, ATP2A2, SUB1, S100A9, ADAM15, TBC1D9, INTS2, FOXP3, LAMTOR2, ADH4, IFIH1, CTNNB1, SCEL, MMP13, IGF1, CCHCR1, PTEN, TP63, ZNF189, CD34, DPYD, MET, MAP2K7, CCNA1, PSG2,
KRT8, AKT1, ABCB1, MMP12, ALK, CSF2, HMOX1, MALL, KRAS, NFKB1, GNA13, RARB, CUL3, PLCE1, NAT1, CYP1B1, CCND1, PTGS2, DHDDS, STAT1, SPP1, GABPA, TP53, MUC1, KLRK1,
NFE2L2, PIK3CG, CLIC4, KLF5, DDR2, TCP1, USP1, SLC35F2, SLC16A4, COMMD3-BMI1, IGF2BP3, DAPK1, MTOR, EGFR, AKR1A1, CEACAM7, CYP2D6, PTBP1, EGF, IL7R, FXR1, SOX2, ADH7, RTL1, EPO,
HOXB7, ZFX, CHPT1, PIK3CB, CD68, ERCC5, KLRC4-KLRK1, EIF4E, RBL2, CTSL, CAV1, RPP14, ETS1, S100A6, GSTP1, PNO1, MAK16, SRRM2, RAD52, FANCD2, ZNF750, AURKA, PTK2B, ERCC2, TP73,
IL2, MICA, CYP2J2, ARHGAP24, IKBKB, NCKIPSD, CEACAM5, CDK2AP2, RHBDF1, ING1, LYPD5, CD274, DNAJC2, GPX1, NAT2, FGFR1, TGFB1, ABCG2, KDM5B, XPO1, MGMT, SF3B6, MMP2, CEACAM3, PAK5,
HPGDS, CDKN2A, NOTCH1, BMI1, MT-CO2, SERPINB4, MMP26, ACTB, LTA4H, PIK3CA, MMP7, IMP3, MMP9, LOXL2, SERPINB3, ENO2, POTEF, PMPCB, MLANA, MDM2, GAB2, MMP19, FGF3, BRMS1, TCN1,
CCL8, SLC16A3, ADH5, CYP2E1, CDK4, BRCA2, COL11A1, CHEK2, KEAP1, XRCC3, CDK2, PIK3CD, STAT3, SLC5A5, PCYT1A, DAP, RBMS3, KRT5, BCL2, ROS1, AHI1, HIF1A, MTHFR
